Organism: Homo sapiens
Source: Gene Ontology annotations
Aspect: molecular function
Evidence codes: IBA biological aspect of ancestor; IDA direct assay; IEA electronic annotation; TAS traceable author statement

Genes annotated directly (4):
- CHPF (chondroitin polymerizing factor): enables, IDA PMID:12761225; IEA
- CHPF2 (chondroitin polymerizing factor 2): enables, IDA (part of chondroitin sulfate proteoglycan biosynthetic process; occurs in Golgi apparatus) PMID:18316376
- CHSY1 (chondroitin sulfate synthase 1): enables, IDA PMID:11514575; TAS; IEA; IBA
- CHSY3 (chondroitin sulfate synthase 3): enables, IDA PMID:12907687; IDA PMID:41298522; IEA; IBA

GO term: N-acetylgalactosaminyl-proteoglycan 3-beta-glucuronosyltransferase activity
Catalysis of the reaction: N-acetyl-beta-D-galactosaminyl-(1,4)-beta-D-glucuronosyl-proteoglycan + UDP-alpha-D-glucuronate = beta-D-glucuronosyl-(1,3)-N-acetyl-beta-D-galactosaminyl-(1,4)-beta-D-glucuronosyl-proteoglycan + UDP.
Identifier: GO:0050510
Synonyms: N-acetylgalactosaminyl-proteoglycan 3-b-glucuronosyltransferase activity
Parent terms: is a glucuronosyltransferase activity
